male gonad development
Homo sapiens, Harmonizome dataset GO Biological Process Annotations 2025

The process whose specific outcome is the progression of the male gonad over time, from its formation to the mature structure. (Gene Ontology, GO_0008584)

Link: http://amigo.geneontology.org/amigo/term/GO:0008584
Set type: biological process
Association: gene-biological process associations from curated gene annotations
Measurement: association by literature curation

Genes (47):
ADAM18, ADAM2, ADAM20, ADAM21, ADAM29, ADAM30, ADAM32, AKR1C3, AREG, BIK, CSDE1, DNAAF11, FGF9, FSHR, GATA1, GATA3, GATA4, GATA6, ING3, INHBA, KIT, KITLG, LHB, LHCGR, LRP2,
MAMLD1, MEA1, MSH2, NCOA4, NR0B1, NR5A1, PRKACG, RBMY1B, SIX4, SOX15, SOX8, SOX9, SRD5A2, TEX19, TFAP2C, TGFB2, UTF1, WNT2B, WNT4, WNT5A, WT1, ZFP42
